Rap protein signal transduction (GO:0032486)
Homo sapiens, miEAA, GO Annotations indirect mature

microRNAs (369):
hsa-miR-548f-3p, hsa-miR-6828-3p, hsa-miR-4763-5p, hsa-miR-6864-5p, hsa-miR-6882-5p, hsa-miR-8076, hsa-miR-4470, hsa-miR-1268a, hsa-miR-8485, hsa-miR-10a-5p, hsa-miR-6727-3p, hsa-miR-181b-2-3p, hsa-miR-4684-5p, hsa-miR-6771-3p, hsa-miR-4284, hsa-miR-4306, hsa-miR-6867-3p, hsa-miR-4420, hsa-miR-8066, hsa-miR-633, hsa-miR-1225-3p, hsa-miR-6883-3p, hsa-miR-3175, hsa-miR-4722-5p, hsa-miR-8059,
hsa-miR-3187-3p, hsa-miR-548e-3p, hsa-miR-6779-5p, hsa-miR-635, hsa-miR-541-5p, hsa-miR-380-3p, hsa-miR-519b-3p, hsa-miR-9500, hsa-miR-766-3p, hsa-miR-8084, hsa-miR-6799-5p, hsa-miR-25-3p, hsa-miR-4685-3p, hsa-miR-548d-3p, hsa-miR-496, hsa-miR-339-5p, hsa-miR-365b-5p, hsa-miR-181a-5p, hsa-miR-28-5p, hsa-miR-200a-3p, hsa-miR-185-3p, hsa-miR-6731-5p, hsa-miR-9-5p, hsa-miR-582-5p, hsa-miR-203a-3p,
hsa-miR-374a-5p, hsa-miR-20a-5p, hsa-miR-6732-3p, hsa-miR-30b-3p, hsa-miR-211-3p, hsa-miR-1252-3p, hsa-miR-4722-3p, hsa-miR-1255a, hsa-miR-4635, hsa-miR-4469, hsa-miR-335-5p, hsa-miR-6833-3p, hsa-miR-3681-3p, hsa-miR-185-5p, hsa-miR-4667-3p, hsa-miR-337-5p, hsa-miR-548c-3p, hsa-miR-5002-5p, hsa-miR-519d-3p, hsa-miR-6837-3p, hsa-miR-454-5p, hsa-miR-5693, hsa-miR-101-3p, hsa-miR-6817-5p, hsa-let-7b-5p,
hsa-miR-6754-3p, hsa-miR-494-3p, hsa-miR-100-3p, hsa-miR-22-3p, hsa-miR-6865-3p, hsa-miR-4435, hsa-miR-143-5p, hsa-miR-5692b, hsa-miR-374b-5p, hsa-miR-323a-3p, hsa-miR-636, hsa-miR-548ah-5p, hsa-miR-6845-3p, hsa-miR-512-3p, hsa-miR-4686, hsa-miR-6829-3p, hsa-miR-4796-3p, hsa-miR-6809-5p, hsa-miR-205-5p, hsa-miR-29b-2-5p, hsa-miR-4671-3p, hsa-miR-24-3p, hsa-miR-6791-3p, hsa-miR-200b-3p, hsa-miR-5003-3p,
hsa-miR-1292-3p, hsa-miR-6510-5p, hsa-miR-1470, hsa-miR-98-5p, hsa-miR-4287, hsa-miR-4789-3p, hsa-miR-6846-5p, hsa-miR-3654, hsa-miR-378f, hsa-miR-3190-5p, hsa-miR-208b-5p, hsa-miR-10a-3p, hsa-miR-329-3p, hsa-miR-340-3p, hsa-miR-365a-5p, hsa-miR-4270, hsa-miR-15a-5p, hsa-miR-6848-5p, hsa-miR-6840-3p, hsa-miR-1273h-5p, hsa-miR-7113-3p, hsa-miR-30d-5p, hsa-miR-8055, hsa-miR-376a-5p, hsa-miR-4257,
hsa-miR-335-3p, hsa-miR-4537, hsa-miR-95-5p, hsa-miR-16-5p, hsa-miR-4728-5p, hsa-miR-6849-3p, hsa-miR-378a-5p, hsa-miR-518f-3p, hsa-miR-4682, hsa-miR-585-3p, hsa-miR-6881-3p, hsa-miR-6499-3p, hsa-miR-548bb-3p, hsa-miR-4441, hsa-miR-302c-3p, hsa-miR-4286, hsa-miR-369-3p, hsa-miR-3659, hsa-miR-4638-3p, hsa-miR-1243, hsa-miR-381-3p, hsa-miR-5681b, hsa-miR-106b-5p, hsa-miR-548aa, hsa-miR-767-3p,
hsa-miR-508-5p, hsa-miR-526b-5p, hsa-miR-27a-3p, hsa-miR-3941, hsa-miR-19b-3p, hsa-miR-8067, hsa-miR-429, hsa-miR-6882-3p, hsa-miR-4700-3p, hsa-miR-759, hsa-miR-5692c, hsa-miR-208a-5p, hsa-miR-3179, hsa-miR-561-5p, hsa-miR-6511a-5p, hsa-miR-7856-5p, hsa-miR-362-3p, hsa-miR-8085, hsa-miR-30e-5p, hsa-miR-141-3p, hsa-miR-378e, hsa-miR-548ap-3p, hsa-miR-1272, hsa-miR-19a-3p, hsa-miR-379-3p,
hsa-miR-6805-5p, hsa-miR-4709-3p, hsa-miR-6822-5p, hsa-miR-4720-5p, hsa-miR-6785-5p, hsa-miR-378d, hsa-miR-423-3p, hsa-miR-887-5p, hsa-miR-5000-5p, hsa-miR-200c-3p, hsa-miR-6516-5p, hsa-miR-455-3p, hsa-miR-181b-3p, hsa-miR-526b-3p, hsa-miR-4799-5p, hsa-miR-1255b-5p, hsa-miR-6883-5p, hsa-miR-1268b, hsa-miR-302f, hsa-miR-411-3p, hsa-miR-490-3p, hsa-miR-6774-5p, hsa-miR-124-3p, hsa-miR-4798-5p, hsa-miR-1277-5p,
hsa-miR-550b-3p, hsa-miR-139-5p, hsa-miR-203a-5p, hsa-miR-378c, hsa-miR-6740-5p, hsa-miR-6780a-5p, hsa-miR-3689c, hsa-miR-5590-3p, hsa-miR-144-3p, hsa-miR-4495, hsa-miR-8088, hsa-miR-6508-5p, hsa-miR-6748-5p, hsa-miR-337-3p, hsa-miR-3646, hsa-miR-30a-5p, hsa-miR-378b, hsa-miR-300, hsa-miR-4473, hsa-miR-506-5p, hsa-miR-6772-5p, hsa-miR-216a-3p, hsa-miR-149-3p, hsa-miR-128-3p, hsa-miR-4768-3p,
hsa-miR-6894-3p, hsa-miR-4775, hsa-miR-30c-1-3p, hsa-miR-142-5p, hsa-miR-4714-3p, hsa-miR-30c-2-3p, hsa-miR-15b-5p, hsa-miR-324-5p, hsa-miR-875-3p, hsa-miR-6790-5p, hsa-miR-18a-5p, hsa-miR-130b-3p, hsa-miR-412-3p, hsa-miR-378h, hsa-miR-4485-3p, hsa-miR-942-5p, hsa-miR-378i, hsa-miR-378a-3p, hsa-miR-6086, hsa-miR-149-5p, hsa-miR-26b-5p, hsa-miR-27b-3p, hsa-miR-4762-3p, hsa-miR-4529-5p, hsa-miR-219b-3p,
hsa-miR-4649-3p, hsa-miR-5196-5p, hsa-miR-33a-5p, hsa-miR-4496, hsa-miR-4668-5p, hsa-miR-126-3p, hsa-miR-432-3p, hsa-miR-548h-3p, hsa-miR-708-3p, hsa-miR-676-5p, hsa-miR-659-3p, hsa-miR-3202, hsa-miR-93-5p, hsa-miR-5011-5p, hsa-miR-4761-5p, hsa-miR-7851-3p, hsa-miR-7106-5p, hsa-miR-483-3p, hsa-miR-122b-5p, hsa-miR-3689b-3p, hsa-miR-4475, hsa-miR-877-3p, hsa-miR-106a-5p, hsa-miR-6798-5p, hsa-miR-548z,
hsa-miR-4471, hsa-miR-3978, hsa-let-7e-5p, hsa-miR-135a-3p, hsa-miR-4768-5p, hsa-miR-548az-3p, hsa-miR-3127-5p, hsa-miR-4290, hsa-miR-6750-5p, hsa-miR-6869-5p, hsa-miR-518b, hsa-miR-548t-3p, hsa-miR-6788-5p, hsa-miR-6744-5p, hsa-miR-4747-5p, hsa-miR-651-3p, hsa-miR-603, hsa-miR-3613-3p, hsa-miR-4735-3p, hsa-miR-6802-3p, hsa-miR-8081, hsa-miR-30b-5p, hsa-miR-3689a-3p, hsa-miR-422a, hsa-miR-6715a-3p,
hsa-miR-6787-3p, hsa-miR-3692-3p, hsa-miR-6748-3p, hsa-miR-4452, hsa-miR-190a-3p, hsa-miR-377-5p, hsa-miR-6827-3p, hsa-miR-181b-5p, hsa-miR-18b-5p, hsa-miR-1910-3p, hsa-miR-520f-3p, hsa-miR-10b-5p, hsa-miR-6829-5p, hsa-miR-7152-3p, hsa-miR-519a-3p, hsa-miR-4733-5p, hsa-miR-193b-3p, hsa-miR-6754-5p, hsa-miR-7515, hsa-miR-510-3p, hsa-miR-5692a, hsa-miR-653-3p, hsa-miR-548a-3p, hsa-miR-4769-3p, hsa-miR-6512-3p,
hsa-miR-3145-5p, hsa-miR-609, hsa-miR-3609, hsa-miR-3942-3p, hsa-miR-5193, hsa-miR-665, hsa-miR-6776-5p, hsa-miR-155-5p, hsa-miR-4455, hsa-miR-574-5p, hsa-miR-6830-5p, hsa-miR-615-3p, hsa-miR-6873-3p, hsa-miR-2467-3p, hsa-miR-454-3p, hsa-miR-34a-5p, hsa-miR-6782-3p, hsa-miR-3121-3p, hsa-miR-8062, hsa-miR-4486, hsa-miR-580-3p, hsa-miR-4261, hsa-miR-548ar-3p, hsa-miR-1-3p, hsa-miR-375-3p,
hsa-miR-4658, hsa-miR-30c-5p, hsa-miR-548ac, hsa-miR-4644, hsa-miR-181c-5p, hsa-miR-590-3p, hsa-miR-100-5p, hsa-miR-3620-3p, hsa-miR-6720-5p, hsa-miR-513a-5p, hsa-miR-181d-5p, hsa-miR-195-5p, hsa-miR-519c-3p, hsa-miR-551b-5p, hsa-miR-20b-5p, hsa-miR-18b-3p, hsa-miR-6736-3p, hsa-miR-17-5p, hsa-miR-642b-5p
